microRNA set: GO0014824 artery smooth muscle contraction
Species: Homo sapiens
Database: miEAA, miRWalk GO mature

microRNAs (9):
- hsa-miR-1-3p
- hsa-miR-124-3p
- hsa-miR-155-5p
- hsa-miR-199a-5p
- hsa-miR-200c-3p
- hsa-miR-203a-3p
- hsa-miR-224-5p
- hsa-miR-26b-5p
- hsa-miR-27b-3p
